Organism: Homo sapiens
Source: Enrichr library ARCHS4 TFs Coexp
Set type: genes whose expression correlates most with the named gene across public RNA-seq samples
Resource: http://amp.pharm.mssm.edu/archs4

Genes (299):
ZNF726, TMEM170A, CBX5, ZNF813, CEP78, HELLS, RP11-2I17.1, DPPA4, SDR16C6P, TERB1, ARGLU1, AS3MT, ZNF583, COMMD1, RP11-240B13.2, TCF7L1, TAMM41, CRIPTO, TET1, ZNF397, JADE1, CCDC138, COA1, ZNF665, ZNF788P,
CRIPTO3, SRSF3, IGF2BP1, NANOG, CPSF3, SKA1, ZNF283, CNOT2, LDHB, ZNF207, BPTF, RNFT2, PNISR, ZNF649, OR7E13P, DCAF13, KLHL15, TGIF2, RP11-226E21.4, ZIC5, VRTN, NUP54, C15orf40, EEF1E1, NPM1,
SEMA6A, CPSF6, PPAT, GJC1, GLB1L3, DBR1, CENPU, PDE4C, HHLA1, C5AR2, PCDHA10, SRSF10, CMC2, ACVR2B, OR7E126P, ZNF8, PRPF40A, HSP90AB1, RP11-44D5.1, ZNF606, OR7E46P, CEBPZ, KRIT1, CHD7, DNMT3B,
TAS2R4, METTL2B, YWHAQP5, C17orf75, AC010886.2, POLR2D, DPY19L1P1, DDX52, C13orf42, ARHGAP11B, LIN28A, ARL16, TRA2B, SET, MIS18BP1, RIF1, ZNF93, MCM3, SALL4, RP11-619A10.1, FUBP1, G3BP1, PHAX, CENPK, LARP7,
HDAC2, LLPH, PRRC2C, PLEKHD1, ZFP42, ZNF724, ZCCHC8, RP11-972K6.1, TGIF1, ZNF732, ABRACL, SON, RBMX, MCM10, RP11-57B24.1, RP11-5N19.3, RASL11B, ZNF714, ZNF506, AASS, ATAD5, HCAR1, SLTM, TRIM71, ZNF562,
DEPDC1B, MAD2L1, ZNF573, AC141586.5, HAUS1, COX5BP6, PHC1, CLSPN, ZNF101, ZNF844, DDX50P1, P2RX5-TAX1BP3, BCLAF1, EPHA1, ZNF585A, POU2F1, SEPHS1, HLA-DPB2, RPP14, SINHCAF, METTL14, SNRPN, ZNF776, FAM221A, PANK1,
EIF4E, RP11-231P20.2, GINS1, DNMT3A, ZNF674, RP11-307A17.2, SLC16A1, ZNF626, SLC7A3, POLR3G, HELB, LCTL, PMAIP1, ZNF749, REST, VASH2, JARID2, XRCC5, LA16C-431H6.6, NVL, RRP15, ZNF486, NOP58, AGO1, ICE2,
HMGB1, SALL2, CDC25A, NAE1, BTF3L4, WNT7A, KNOP1, HNRNPDL, ZNF738, ZNF891, CCDC34, QSER1, MPLKIP, KLHL23, ZNF639, ZNF544, CFAP97D1, NRDE2, ZNF99, ZNF766, BICD1, ZNF107, CNMD, TMX1, DYDC1,
LENG1, ZBTB39, NOL9, PSIP1, LEO1, RSRC2, MSH2, L1TD1, MBD4, STAG3L3, SPRYD4, TBCCD1, FLVCR1, ZSCAN12, ILF2, CHEK2, ABHD12B, PAICS, NLN, RPL15, RP11-339B9.1, ZRANB3, EFCAB11, MED28, AP4S1,
ANKRD18CP, H2AZ1, ZNF430, MGA, SNRPA1, SRSF7, IGF2BP3, RP11-449H3.3, DCAF16, ZNF620, RPL39L, MRPL54, NLGN4X, GTF2H2B, WDR12, AC111200.2, ALOX12P2, STIL, RP11-270M14.1, TMPO, URB2, THOC1, SNRPD1, ZNF431, HNRNPA1,
FAM133B, UBE2N, C18orf54, MAPKAPK5, NAA15, SMARCC1, RP11-110I1.5, ZNF549, USP44, RAD54L2, CHEK1, RPL7AP25, FZD3, ZNF16, ZNF850, APELA, CYP51A1P2, MRPL42, ZNF121, ZNF814, ESCO2, ZNF92, SRP9, AKIRIN1, ERVMER34-1,
TCERG1, PRL, CECR2, NASP, SLC60A2, ZIC2, PRDM14, RAD1, ZNF587B, RBBP4, DHX36, CXADR, DDX18, ZNF829, NR6A1, SLC35E3, BCAT1, MND1, EXOSC8, MRPS31P5, NAA25, ZNF268, RPL29P25, ZNF234

Set: ZNF551 human tf ARCHS4 coexpression
